voltage-gated potassium channel activity
Macaca mulatta, Gene Ontology annotations

Enables the transmembrane transfer of a potassium ion by a voltage-gated channel. A voltage-gated channel is a channel whose open state is dependent on the voltage across the membrane in which it is embedded.

Identifier: GO:0005249
Synonyms: voltage gated potassium channel activity; voltage-dependent potassium channel activity; voltage-gated potassium ion channel activity; voltage-sensitive potassium channel
Parent terms: is a potassium channel activity; is a voltage-gated monoatomic cation channel activity
Child terms with annotated genes: inward rectifier potassium channel activity (25); delayed rectifier potassium channel activity (22); open rectifier potassium channel activity (1); outward rectifier potassium channel activity (21); voltage-gated potassium channel activity involved in cardiac muscle cell action potential repolarization (12); voltage-gated potassium channel activity involved in SA node cell action potential depolarization (1)
Aspect: molecular function
Evidence codes: IBA biological aspect of ancestor; IEA electronic annotation; ISS sequence or structural similarity

Genes annotated directly (2):
- KCNMA1 (potassium calcium-activated channel subfamily M alpha 1): enables, IEA; ISS
- LRRC38 (leucine rich repeat containing 38): enables, IBA

Genes annotated directly: enables, IBA; IEA (10):
HCN4 KCNH3 LRRC26 LRRC52 KCNH8 HCN2 HCN3 KCNH4 KCNH5 LRRC55

Genes annotated directly: enables, IEA (52):
- CNGA2 (cyclic nucleotide gated channel subunit alpha 2)
- CNGA4 (cyclic nucleotide gated channel subunit alpha 4)
- KCNA1 (potassium voltage-gated channel subfamily A member 1)
- KCNA10 (potassium voltage-gated channel subfamily A member 10)
- KCNA2 (potassium voltage-gated channel subfamily A member 2)
- KCNA3 (potassium voltage-gated channel subfamily A member 3)
- KCNA4 (potassium voltage-gated channel subfamily A member 4)
- KCNA5 (potassium voltage-gated channel subfamily A member 5)
- KCNA6 (potassium voltage-gated channel subfamily A member 6)
- KCNA7 (potassium voltage-gated channel subfamily A member 7)
- KCNAB1 (potassium voltage-gated channel subfamily A regulatory beta subunit 1)
- KCNAB2 (potassium voltage-gated channel subfamily A regulatory beta subunit 2)
- KCNAB3 (potassium voltage-gated channel subfamily A regulatory beta subunit 3)
- KCNB1 (potassium voltage-gated channel subfamily B member 1)
- KCNB2 (potassium voltage-gated channel subfamily B member 2)
- KCNC1 (potassium voltage-gated channel subfamily C member 1)
- KCNC2 (potassium voltage-gated channel subfamily C member 2)
- KCNC3 (potassium voltage-gated channel subfamily C member 3)
- KCNC4 (potassium voltage-gated channel subfamily C member 4)
- KCND1 (potassium voltage-gated channel subfamily D member 1)
- KCND2 (potassium voltage-gated channel subfamily D member 2)
- KCND3 (potassium voltage-gated channel subfamily D member 3)
- KCNE3 (potassium voltage-gated channel subfamily E regulatory subunit 3)
- KCNE4 (potassium voltage-gated channel subfamily E regulatory subunit 4)
- KCNE5 (potassium voltage-gated channel subfamily E regulatory subunit 5)
- KCNF1 (potassium voltage-gated channel modifier subfamily F member 1)
- KCNG1 (potassium voltage-gated channel modifier subfamily G member 1)
- KCNG2 (potassium voltage-gated channel modifier subfamily G member 2)
- KCNG3 (potassium voltage-gated channel modifier subfamily G member 3)
- KCNG4 (potassium voltage-gated channel modifier subfamily G member 4)
- KCNH1 (potassium voltage-gated channel subfamily H member 1)
- KCNH2 (potassium voltage-gated channel subfamily H member 2)
- KCNH6 (potassium voltage-gated channel subfamily H member 6)
- KCNH7 (potassium voltage-gated channel subfamily H member 7)
- KCNJ11 (potassium inwardly rectifying channel subfamily J member 11)
- KCNJ13 (potassium inwardly rectifying channel subfamily J member 13)
- KCNJ14 (potassium inwardly rectifying channel subfamily J member 14)
- KCNJ16 (potassium inwardly rectifying channel subfamily J member 16)
- KCNJ4 (potassium inwardly rectifying channel subfamily J member 4)
- KCNJ8 (potassium inwardly rectifying channel subfamily J member 8)
- KCNK9 (potassium two pore domain channel subfamily K member 9)
- KCNQ1 (potassium voltage-gated channel subfamily Q member 1)
- KCNS1 (potassium voltage-gated channel modifier subfamily S member 1)
- KCNS2 (potassium voltage-gated channel modifier subfamily S member 2)
- KCNS3 (potassium voltage-gated channel modifier subfamily S member 3)
- KCNV1 (potassium voltage-gated channel modifier subfamily V member 1)
- KCNV2 (potassium voltage-gated channel modifier subfamily V member 2)
- MRPS6 (mitochondrial ribosomal protein S6)
- PKD2 (polycystin 2, transient receptor potential cation channel)
- SNAP25 (synaptosome associated protein 25)
- TMEM43 (transmembrane protein 43)
- TRAPPC1 (trafficking protein particle complex subunit 1)

Genes annotated directly: enables, IEA; IBA (5):
- KCNQ5 (potassium voltage-gated channel subfamily Q member 5)
- HCN1 (hyperpolarization activated cyclic nucleotide gated potassium channel 1)
- KCNQ3 (potassium voltage-gated channel subfamily Q member 3)
- KCNQ2 (potassium voltage-gated channel subfamily Q member 2)
- KCNQ4 (potassium voltage-gated channel subfamily Q member 4)

Further genes annotated to more specific terms (30):
- KCNJ9 (potassium inwardly rectifying channel subfamily J member 9)
- KCNK7 (potassium two pore domain channel subfamily K member 7)
- KCNT2 (potassium sodium-activated channel subfamily T member 2)
- KCNJ2 (potassium inwardly rectifying channel subfamily J member 2)
- KCNK1 (potassium two pore domain channel subfamily K member 1)
- KCNK10 (potassium two pore domain channel subfamily K member 10)
- KCNJ6 (potassium inwardly rectifying channel subfamily J member 6)
- KCNK17 (potassium two pore domain channel subfamily K member 17)
- KCNK4 (potassium two pore domain channel subfamily K member 4)
- KCNN3 (potassium calcium-activated channel subfamily N member 3)
- KCNJ15 (potassium inwardly rectifying channel subfamily J member 15)
- KCNK12 (potassium two pore domain channel subfamily K member 12)
- KCNJ3 (potassium inwardly rectifying channel subfamily J member 3)
- KCNJ12 (potassium inwardly rectifying channel subfamily J member 12)
- KCNK6 (potassium two pore domain channel subfamily K member 6)
- KCNK16 (potassium two pore domain channel subfamily K member 16)
- KCNK5 (potassium two pore domain channel subfamily K member 5)
- KCNJ1 (potassium inwardly rectifying channel subfamily J member 1)
- KCNK2 (potassium two pore domain channel subfamily K member 2)
- ABCC9 (ATP binding cassette subfamily C member 9)
- KCNK18 (potassium two pore domain channel subfamily K member 18)
- KCNIP2 (potassium voltage-gated channel interacting protein 2)
- KCNJ10 (potassium inwardly rectifying channel subfamily J member 10)
- KCNN2 (potassium calcium-activated channel subfamily N member 2)
- KCNK13 (potassium two pore domain channel subfamily K member 13)
- KCNJ5 (potassium inwardly rectifying channel subfamily J member 5)
- SCN2B (sodium voltage-gated channel beta subunit 2)
- KCNN1 (potassium calcium-activated channel subfamily N member 1)
- KCNK3 (potassium two pore domain channel subfamily K member 3)
- KCNT1 (potassium sodium-activated channel subfamily T member 1)
